# CDP biosynthetic process

Organism: Drosophila melanogaster
Source: Gene Ontology annotations
Aspect: biological process
Evidence codes: IBA biological aspect of ancestor

The chemical reactions and pathways resulting in the formation of CDP, cytidine (5'-)diphosphate.

Genes annotated directly (2):
- CG9541 (uncharacterized protein): involved in, IBA
- Cmpk (Cytidine/uridine monophosphate kinase 1): involved in, IBA

Identifier: GO:0046705
Synonyms: CDP anabolism; CDP biosynthesis; CDP formation; CDP synthesis
Parent terms: is a pyrimidine ribonucleoside diphosphate biosynthetic process; is a pyrimidine ribonucleotide biosynthetic process; is a CDP metabolic process
